Organism: Danio rerio
Source: FishEnrichr library GO Biological Process 2018
Set type: genes annotated to a Gene Ontology biological process

Genes (10):
wt1a, junbb, june, jund, inpp5ka, jun, inpp5kb, wt1b, junba, pebp1

Gene set: response to cAMP (GO:0051591)
